Organism: Homo sapiens
Source: miEAA, NPInter precursor

microRNAs (2):
- hsa-mir-148a
- hsa-mir-148b

microRNA set: NONHSAG039475
